Organism: Drosophila melanogaster
Source: Alliance of Genome Resources curated wild-type expression

Genes expressed here (2):
- lms (lateral muscles scarcer): (embryonic stage 11, RNA in situ); (embryonic stage 12, RNA in situ)
- Mipp1 (Multiple inositol polyphosphate phosphatase 1): (embryonic stage 12, RNA in situ); (embryonic stage 11, RNA in situ)

Further genes annotated to more specific terms (5):
- bs (blistered)
- btl (breathless)
- crp (cropped)
- Oamb (Octopamine receptor in mushroom bodies)
- rk (rickets)

Structure: secondary branch/tracheole primordium
Precursor tissue of secondary trachea and tracheoles.
Identifier: FBbt:00017025
Parent terms: is a developing embryonic structure; is a primordium; part of late extended germ band embryo; part of dorsal closure embryo
Child terms with annotated genes: terminal tracheal cell (5)
